Organism: Homo sapiens
Source: Enrichr library BioPlex 2017
Set type: proteins that physically interact with the named protein or belong to its complex
Resource: http://bioplex.hms.harvard.edu/

Genes (55):
ATR CDC6 CSNK1E DHRS7 DOLK DPH1 FBXO11 FGFR1OP2 FIRRM FOXK1 FOXK2 GPR50 GPRC5B GPRC5C GRK6 JPH1 KHNYN KIDINS220 KIF14 KIF2C LMBR1 LOC100507290 MCRS1 MOB4 NFKBIL1
PIP4K2C PRELID1 RABGEF1 RIPK1 RNF138 RRP12 SCAI SIKE1 SLC39A1 SLC61A1 SLMAP STRIP1 STRN STRN3 STRN4 TBC1D15 THADA TNF TNPO3 TPCN1 TRADD TTYH3 UBB UTP15 UTP20
UTP6 VANGL1 VANGL2 XPR1 ZNF101

Set: TNFRSF1A
